CATHINONE
Homo sapiens, Probes & Drugs

Targets (20):
- HTR7 (5-hydroxytryptamine receptor 7): biochemical pActivity 5.57
- HTR1D (5-hydroxytryptamine receptor 1D): biochemical pActivity 5.55
- ADRA2A (adrenoceptor alpha 2A): biochemical pActivity 5.17
- HTR3A (5-hydroxytryptamine receptor 3A): biochemical pActivity 5.55
- HTR2A (5-hydroxytryptamine receptor 2A): biochemical pActivity 5.55
- HTR5A (5-hydroxytryptamine receptor 5A): biochemical pActivity 5.55
- ADRA2C (adrenoceptor alpha 2C): biochemical pActivity 6.12
- HTR1A (5-hydroxytryptamine receptor 1A): biochemical pActivity 5.55
- SLC6A2 (solute carrier family 6 member 2): biochemical pActivity 7.91
- SLC6A4 (solute carrier family 6 member 4): biochemical pActivity 5.63
- SLC6A3 (solute carrier family 6 member 3): biochemical pActivity 7.73
- HTR6 (5-hydroxytryptamine receptor 6): biochemical pActivity 5.55
- HTR1B (5-hydroxytryptamine receptor 1B): biochemical pActivity 5.55
- HTR5BP (5-hydroxytryptamine receptor 5B, pseudogene): biochemical pActivity 5.55
- HTR2C (5-hydroxytryptamine receptor 2C): biochemical pActivity 5.55
- HTR1F (5-hydroxytryptamine receptor 1F): biochemical pActivity 5.55
- HTR4 (5-hydroxytryptamine receptor 4): biochemical pActivity 5.55
- HTR3B (5-hydroxytryptamine receptor 3B): biochemical pActivity 5.55
- ADRA2B (adrenoceptor alpha 2B): biochemical pActivity 6.04
- HTR2B (5-hydroxytryptamine receptor 2B): biochemical pActivity 5.55
